# Anemia

Organism: Homo sapiens
Source: Comparative Toxicogenomics Database

Marker or mechanism genes (29):
- KRAS (KRas proto-oncogene, GTPase): PMID 27725143
- SLC46A1 (solute carrier family 46 member 1): PMID 21346251
- ATP7A (ATPase copper transporting alpha): PMID 23776592
- ACHE (acetylcholinesterase (Yt blood group)): PMID 31170385
- HOXD13 (homeobox D13): PMID 27725143
- MTHFR (methylenetetrahydrofolate reductase): PMID 19391036, 25007187
- EPO (erythropoietin): PMID 10506726, 10713657, 11245434, 11273875, 11454181
- IFNA2 (interferon alpha 2): PMID 11981781, 12620292, 16557544, 1670585, 8886046
- PTH (parathyroid hormone): PMID 15354979, 19578808
- TNFRSF10A (TNF receptor superfamily member 10a): PMID 19652058
- PARP1 (poly(ADP-ribose) polymerase 1): PMID 20561897
- TNF (tumor necrosis factor): PMID 16566752
- ATG7 (autophagy related 7): PMID 26568842
- CSF3 (colony stimulating factor 3): PMID 12085204, 16076697, 17047649
- ATG5 (autophagy related 5): PMID 26568842
- HP (haptoglobin): PMID 16637741
- SLC25A37 (solute carrier family 25 member 37): PMID 22253756
- GSR (glutathione-disulfide reductase): PMID 5984971
- HAMP (hepcidin antimicrobial peptide): PMID 16434484, 16627556, 24086573
- CDK6 (cyclin dependent kinase 6): PMID 28255017
- SLC40A1 (solute carrier family 40 member 1): PMID 16434484
- TYMS (thymidylate synthetase): PMID 19648163
- CLEC11A (C-type lectin domain containing 11A): PMID 19884328
- CSF2 (colony stimulating factor 2): PMID 11732872, 8297739
- ASPG (asparaginase): PMID 2187653
- NUP98 (nucleoporin 98 and 96 precursor): PMID 27725143
- SOD2 (superoxide dismutase 2): PMID 20800516
- AGT (angiotensinogen): PMID 3524928
- REN (renin): PMID 3524928

Therapeutic target genes (5):
- IL2 (interleukin 2): PMID 7678812
- IL3 (interleukin 3): PMID 12090760, 8202718
- EPO (erythropoietin): PMID 10506726, 10713657, 11245434, 11273875, 11454181
- IGF2 (insulin like growth factor 2): PMID 12090760
- PRL (prolactin): PMID 10340396

Identifier: MESH:D000740
